embryonic eye morphogenesis
Gallus gallus, Gene Ontology annotations

The process occurring in the embryo by which the anatomical structures of the post-embryonic eye are generated and organized.

Identifier: GO:0048048
Parent terms: is a embryonic organ morphogenesis; is a eye morphogenesis
Child terms with annotated genes: embryonic camera-type eye morphogenesis (12)
Aspect: biological process
Evidence codes: IBA biological aspect of ancestor; IEA electronic annotation

Genes annotated directly (5):
- EFEMP1 (EGF containing fibulin like extracellular matrix protein 1): involved in, IEA
- FBN1 (fibrillin 1): involved in, IEA
- FBN2 (fibrillin 2): involved in, IEA
- MFAP2 (microfibrillar associated protein 2): involved in, IBA
- MFAP5 (microfibrillar associated protein 5): involved in, IBA

Further genes annotated to more specific terms (12):
SIX3 PHACTR4 STRA6 SOX11 TBX2 PROX1 HIPK2 KDM2B TWIST1 WNT2B SHH TH
